Organism: Rattus norvegicus
Source: Rat Genome Database disease ontology annotations
Evidence codes: ISO sequence orthology

Genes annotated directly (2):
- Kdm4b (lysine demethylase 4B): ISO from OMIM; ISO from ClinVar PMID:25741868
- Ocrl (OCRL, inositol polyphosphate-5-phosphatase): ISO from ClinVar PMID:29758562

Disease: autosomal dominant intellectual developmental disorder 65
An autosomal dominant intellectual developmental disorder characterized by delayed motor and speech acquisition, variably impaired intellectual development, and behavioral abnormalities that has material basis in heterozygous mutation in the KDM4B gene on chromosome 19p13.
Identifier: DOID:0061038
Synonyms: autosomal dominant mental retardation 65; MRD65
Parent terms: is a autosomal dominant intellectual developmental disorder
